Organism: Mus musculus
Source: MSigDB 2026.2.Mm, Mammalian Phenotype Ontology

Members (7):
- Smarcb1 (SWI/SNF related BAF chromatin remodeling complex subunit B1)
- Mmachc (methylmalonic aciduria cblC type, with homocystinuria)
- Zfp830 (zinc finger protein 830)
- Kat8 (K(lysine) acetyltransferase 8)
- Ptpn11 (protein tyrosine phosphatase, non-receptor type 11)
- Cdc73 (cell division cycle 73, Paf1/RNA polymerase II complex component)
- Klf5 (Kruppel-like transcription factor 5)

Set: MP_ABNORMAL_TROPHECTODERM_CELL_PROLIFERATION
any anomaly in the ability of a trophectoderm cell population to undergo expansion by cell division
Exact source: MP:0012115
